# t-circle formation

Organism: Gallus gallus
Source: Gene Ontology annotations
Aspect: biological process
Evidence codes: IBA biological aspect of ancestor; IEA electronic annotation

A telomere maintenance process that results in the formation of a telomeric circle, or t-circle. A t-circle is an extrachromosomal duplex or single-stranded circular DNA molecule composed of t-arrays. T-circles are involved in the control of telomere length via alternative-lengthening of telomeres (ALT) pathway and telomere rapid deletion (TRD).

Genes annotated directly (3):
- NBN (nibrin): involved in, IEA
- XRCC3 (X-ray repair cross complementing 3): involved in, IBA; IEA
- SLX4 (SLX4 structure-specific endonuclease subunit homolog): involved in, IEA

Identifier: GO:0090656
Synonyms: telomeric circle formation
Parent terms: is a formation of extrachromosomal circular DNA; part of telomere maintenance via telomere trimming
